Gene list: PMC9163061-41598 2022 13189 MOESM1 ESM.docx-1-NFE2L2 NFE2L2
Species: Homo sapiens
Database: Enrichr library Rummagene transcription factors
Study: PMC9163061
Set type: gene sets mined from supplementary tables of open-access papers
Resource: https://rummagene.com/

Genes (31):
ACVR1B, ARAF, AURKA, BAP1, BTK, CCNE1, CYP2C18, CYP2C19, CYP2C9, EP300, ERCC2, EZH2, FGFR4, GATA2, GRIN2A, IDH1, JAK1, KRAS, MEN1, MSH2, NF1, NTRK1, PDGFRA, PMS1, PTPN11,
RNF43, RSPO2, SMAD4, STAG2, TSC2, WRN
